Gene set: purine ribonucleotide catabolic process
Species: Homo sapiens
Database: Harmonizome dataset GO Biological Process Annotations 2025
Description: The chemical reactions and pathways resulting in the breakdown of a purine ribonucleotide, a compound consisting of ribonucleoside (a purine base linked to a ribose sugar) esterified with a phosphate group at either the 3' or 5'-hydroxyl group of the sugar. (Gene Ontology, GO_0009154)
Link: http://amigo.geneontology.org/amigo/term/GO:0009154
Set type: biological process
Association: gene-biological process associations from curated gene annotations
Measurement: association by literature curation

Genes (19):
- NUDT4B (nudix hydrolase 4B)
- NT5C2 (5'-nucleotidase, cytosolic II)
- PDE2A (phosphodiesterase 2A)
- AMPD3 (adenosine monophosphate deaminase 3)
- NUDT4 (nudix hydrolase 4)
- NT5C1A (5'-nucleotidase, cytosolic IA)
- PRTFDC1 (phosphoribosyl transferase domain containing 1)
- NUDT11 (nudix hydrolase 11)
- PPY (pancreatic polypeptide)
- NT5E (5'-nucleotidase ecto)
- XDH (xanthine dehydrogenase)
- NUDT10 (nudix hydrolase 10)
- NUDT18 (nudix hydrolase 18)
- HINT1 (histidine triad nucleotide binding protein 1)
- HPRT1 (hypoxanthine phosphoribosyltransferase 1)
- PDE4A (phosphodiesterase 4A)
- NUDT3 (nudix hydrolase 3)
- PDE9A (phosphodiesterase 9A)
- ENTPD4 (ectonucleoside triphosphate diphosphohydrolase 4)
